Organism: Mus musculus
Source: singleCellBase
Tissue: Embryonic fibroblasts

Markers, PMID 30712874 (40):
- Il1a (interleukin 1 alpha)
- Mmp10 (matrix metallopeptidase 10)
- Ccl13
- Ang (angiogenin, ribonuclease, RNase A family, 5)
- Vegfa (vascular endothelial growth factor A)
- Ccl20 (C-C motif chemokine ligand 20)
- Fgf2 (fibroblast growth factor 2)
- Ccl26 (C-C motif chemokine ligand 26)
- Igfbp4 (insulin-like growth factor binding protein 4)
- Pigf (phosphatidylinositol glycan anchor biosynthesis, class F)
- Igfbp3 (insulin-like growth factor binding protein 3)
- Igfbp2 (insulin-like growth factor binding protein 2)
- Ccl16
- Fgf7 (fibroblast growth factor 7)
- Cxcl12 (C-X-C motif chemokine ligand 12)
- Igfbp6 (insulin-like growth factor binding protein 6)
- Csf2 (colony stimulating factor 2 (granulocyte-macrophage))
- Il15 (interleukin 15)
- Cxcl2 (C-X-C motif chemokine ligand 2)
- Mif (macrophage migration inhibitory factor (glycosylation-inhibiting factor))
- Cxcl3 (C-X-C motif chemokine ligand 3)
- Ccl3 (C-C motif chemokine ligand 3)
- Cxcl1 (C-X-C motif chemokine ligand 1)
- Egf (epidermal growth factor)
- Igfbp7 (insulin-like growth factor binding protein 7)
- Kitl (kit ligand)
- Hgf (hepatocyte growth factor)
- Mmp12 (matrix metallopeptidase 12)
- Mmp3 (matrix metallopeptidase 3)
- Il7 (interleukin 7)
- Areg (amphiregulin)
- Mmp13 (matrix metallopeptidase 13)
- Nrg1 (neuregulin 1)
- Il1b (interleukin 1 beta)
- Il6 (interleukin 6)
- Ereg (epiregulin)
- Cxcl15 (C-X-C motif chemokine ligand 15)
- Ccl8 (C-C motif chemokine ligand 8)
- Mmp
- Il13 (interleukin 13)

Cell type: Senescence, Embryonic fibroblasts
Papers: Optimal-Transport Analysis of Single-Cell Gene Expression Identifies Developmental Trajectories in Reprogramming
